transmedullary neuron TmLM7
Drosophila melanogaster, Alliance of Genome Resources curated wild-type expression

Transmedullary wide-field neuron that arborizes extensively in medulla layer M7, and also in M8-M10. The finest terminals in the medulla are dendritic, forming post-synaptic terminals. It projects to the lobula (Morante and Desplan, 2008).

Identifier: FBbt:00110131
Synonyms: TmLM7
Parent terms: is a wide field transmedullary neuron

Genes expressed here (1):
- ey (eyeless): (adult stage, in situ reporter) PMID:18403201
